Organism: Danio rerio
Source: Gene Ontology annotations
Aspect: biological process
Evidence codes: IBA biological aspect of ancestor; IEA electronic annotation; IGI genetic interaction; IMP mutant phenotype

Genes annotated directly (3):
- dicer1 (dicer 1, ribonuclease III): acts upstream of or within, IMP PMID:16484454
- tnrc6c1 (trinucleotide repeat containing adaptor 6C1): involved in, IBA
- disp2 (dispatched RND transporter family member 2): acts upstream of or within, IGI with ZFIN:ZDB-MRPHLNO-070824-1 PMID:18583362

Genes annotated directly: involved in, IEA (15):
dre-mir-124-4 linc-mir30e-2 mir196c mir199-3a mir214a si:ch1073-172f18.2 si:ch211-105f12.3 si:ch211-132d3.4 si:ch211-233f10.7 si:dkey-189a9.6 si:dkey-235h8.1 si:dkey-29h14.11 si:dkey-3h23.2 si:dkey-53i3.1 si:dkey-87o1.3

Further genes annotated to more specific terms (8):
- ago2 (argonaute RISC catalytic component 2)
- ago3a (argonaute RISC catalytic component 3a)
- ago3b (argonaute RISC catalytic component 3b)
- ajuba (ajuba LIM protein)
- cnot7 (CCR4-NOT transcription complex, subunit 7)
- mov10b.1 (Mov10 RNA helicase b, tandem duplicate 1)
- mov10b.2 (Mov10 RNA helicase b, tandem duplicate 2)
- wtip (WT1 interacting protein)

GO term: miRNA-mediated post-transcriptional gene silencing
A post-transcriptional gene silencing pathway in which regulatory microRNAs (miRNAs) elicit silencing of specific target genes. miRNAs are endogenous 21-24 nucleotide small RNAs processed from stem-loop RNA precursors (pre-miRNAs). Once incorporated into a RNA-induced silencing complex (RISC), miRNAs can downregulate protein production by either of two posttranscriptional mechanisms: endonucleolytic cleavage of the RNA (often mRNA) or mRNA translational repression, usually accompanied by poly-A tail shortening and subsequent degradation of the mRNA. miRNAs are present in all the animals and in plants, whereas siRNAs are present in lower animals and in plants.
Identifier: GO:0035195
Synonyms: gene silencing by microRNA; gene silencing by miRNA; microRNA-mediated gene silencing
Parent terms: is a regulatory ncRNA-mediated post-transcriptional gene silencing
Child terms with annotated genes: miRNA-mediated gene silencing by inhibition of translation (5); miRNA-mediated gene silencing by mRNA destabilization (6)
